abnormal hematopoietic stem cell proliferation
Mus musculus, Mouse Genome Informatics, Mammalian Phenotype annotations of single-gene genotypes

anomaly in the ability of a hematopoietic stem cell population to undergo expansion by cell division

Identifier: MP:0011901
Synonyms: abnormal haematopoietic progenitor cell proliferation; abnormal haematopoietic stem cell proliferation; abnormal haemopoietic progenitor cell proliferation; abnormal hematopoietic progenitor cell proliferation; abnormal hemopoietic progenitor cell proliferation; abnormal HSC proliferation
Parent terms: is a abnormal cell proliferation; is a abnormal hematopoietic stem cell physiology
Child terms with annotated genes: increased hematopoietic stem cell proliferation (9); decreased hematopoietic stem cell proliferation (6)

Genes whose perturbation gives this phenotype (1):
- Rps12 (ribosomal protein S12): Rps12<em1.1Nbakr>/Rps12<+> PMID:37272618

Further genes annotated to more specific terms (15):
Ang, Babam1, Bloc1s2, Cdk19, Dkc1, Gt(ROSA)26Sor, Matn4, Mcm3, Ociad1, Per2, Phf19, Rpl27a, Spi1, Tifab, Trp53
